# positive regulation of gene expression

Organism: Nakaseomyces glabratus CBS 138
Source: Gene Ontology annotations
Aspect: biological process
Evidence codes: IEA electronic annotation

Any process that increases the frequency, rate or extent of gene expression. Gene expression is the process in which a gene's coding sequence is converted into a mature gene product (protein or RNA).

Genes annotated directly (1):
- IRE1 (bifunctional endoribonuclease/protein kinase IRE1): acts upstream of or within, IEA

Further genes annotated to more specific terms (8):
- ADA3
- CAGL0F00495g
- CAGL0I01430g
- CAGL0K07117g
- CHD1 (chromatin-remodeling ATPase CHD1)
- GCN5 (histone acetyltransferase GCN5)
- SKY1 (serine/threonine protein kinase SKY1)
- SNF2 (SWI/SNF catalytic subunit SNF2)

Identifier: GO:0010628
Parent terms: is a regulation of gene expression; is a positive regulation of macromolecule biosynthetic process
Regulates: positively regulates gene expression
Child terms with annotated genes: positive regulation of RNA splicing (1); positive regulation of translation (2); positive regulation of gene expression, epigenetic (4); negative regulation of mRNA catabolic process (1)
